GO term: sulfation
Species: Macaca mulatta
Database: Gene Ontology annotations
Description: The addition of a sulfate group to a molecule.
Identifier: GO:0051923
Synonyms: sulfonation; sulfur addition; sulphation; sulphur addition
Parent terms: is a sulfur compound metabolic process
Aspect: biological process
Evidence codes: IBA biological aspect of ancestor; IEA electronic annotation

Genes annotated directly: involved in, IBA (7):
LOC114669765 SULT1C3 SULT4A1 SULT6B1 A0A1D5QAJ9 SLX1A SULT2B1

Genes annotated directly: involved in, IBA; IEA (5):
SULT1C4 SULT1E1 SULT2A1 SULT1B1 SULT1C2
